Organism: Rattus norvegicus
Source: Gene Ontology annotations
Aspect: biological process
Evidence codes: IEP expression pattern

Genes annotated directly (1):
- Pik3ca (phosphatidylinositol-4,5-bisphosphate 3-kinase, catalytic subunit alpha): involved in, IEP PMID:24124592

Further genes annotated to more specific terms (4):
- Camp (cathelicidin antimicrobial peptide)
- Cldn1 (claudin 1)
- Hspb1 (heat shock protein family B (small) member 1)
- Lepr (leptin receptor)

GO term: response to butyrate
Any process that results in a change in state or activity of a cell or an organism (in terms of movement, secretion, enzyme production, gene expression, etc.) as a result of a butyrate stimulus.
Identifier: GO:1903544
Parent terms: is a response to fatty acid
Child terms with annotated genes: cellular response to butyrate (4)
